# GOBP_DESMOSOME_ASSEMBLY

Organism: Mus musculus
Source: MSigDB 2026.2.Mm, GO biological process

desmosome assembly

Members (8):
Pkp3, Dsg2, Jup, Dsg3, Pkp1, Cdh1, Prkca, Pkp2

Exact source: GO:0002159
